# 172889-27-9

Organism: Homo sapiens
Source: DSigDB
Evidence: PubChem bioassay activity

Targets (9):
- CYP1A2 (cytochrome P450 family 1 subfamily A member 2)
- CYP2C19 (cytochrome P450 family 2 subfamily C member 19)
- EPAS1 (endothelial PAS domain protein 1)
- HIF1A (hypoxia inducible factor 1 subunit alpha)
- MDM2 (MDM2 proto-oncogene)
- MDM4 (MDM4 regulator of p53)
- NLRP3 (NLR family pyrin domain containing 3)
- SLK (STE20 like kinase)
- TDP1 (tyrosyl-DNA phosphodiesterase 1): Potency 2.2387 uM; Potency 2.8184 uM; Potency 8.1995 uM; Potency 18.3564 uM
